Organism: Homo sapiens
Source: miEAA, miRTarBase mature

microRNAs (3):
hsa-miR-92a-3p hsa-let-7b-5p hsa-miR-93-5p

microRNA set: MPG
